GO term: homogentisate catabolic process
Species: Homo sapiens
Database: Gene Ontology annotations
Description: The chemical reactions and pathways resulting in the breakdown of homogentisate.
Identifier: GO:1902000
Synonyms: homogentisate breakdown; homogentisate catabolism; homogentisate degradation
Parent terms: is a phenol-containing compound catabolic process; is a benzene-containing compound metabolic process; is a monocarboxylic acid catabolic process
Aspect: biological process
Evidence codes: IBA biological aspect of ancestor

Genes annotated directly (1):
- FAH (fumarylacetoacetate hydrolase): involved in, IBA
